atrial heart septal defect 9
Saccharomyces cerevisiae S288C, Alliance of Genome Resources disease annotations

An atrial heart septal defect that has material basis in heterozygous mutation in the GATA6 gene on chromosome 18q11.

Identifier: DOID:0110114
Synonyms: ASD9; atrial septal defect 9
Parent terms: is a autosomal dominant disease; is a atrial heart septal defect
Evidence codes: IEA electronic annotation

Associated genes (2):
- GZF3 (Gzf3p): implicated via orthology, IEA based on GATA6 (Hsa)
- GAT1 (Gat1p): implicated via orthology, IEA based on GATA6 (Hsa)
